# GRHL1 (grainyhead like transcription factor 1)

Organism: Homo sapiens
Source: ChEA3 tissue library, other lower GI
Content: genes co-expressed with the factor in samples of this tissue

Co-expressed genes (300):
IL20RA, SUDS3, STEAP4, BAG5, GOLGA6L9, UBE2D2, THUMPD1, BTG3, L3MBTL4, PRKX, ACSL3, SLC15A2, OPRK1, RCN2, SMAD9, ST3GAL6, MPHOSPH10, BCAP29, SLC39A8, SLAIN1, GGTA1P, MPPED2, HOOK1, EFHC2, PDZD8,
KCNK13, GALNT4, STX18, CNOT11, DENND2C, ACSM3, FGL1, RSRP1, RMI1, ANAPC4, HPRT1, RCN1, POC1B, DMRTA1, SLC7A1, CD24, KLHL31, C9orf152, FBXO21, GPM6B, STXBP6, ANKRA2, SLFN13, PPP4R2, SRSF11,
ADGRG2, MPZL2, CTNNA2, IDH1, PIGA, GRHL2, SECISBP2L, DCT, TM4SF1, NFXL1, CEP70, SH3YL1, MFSD6, METAP1, LONRF3, COL28A1, AK4, DDIAS, NEBL, ZNF440, ACP3, OTUD7B, IKZF2, SULT1C5P, FAM124B,
SAT1, PNN, LIMS1, SCML1, MIOS, ZNF253, ZNF626, SREK1, HNRNPDL, AKAP19, MUC15, CFAP44, CHORDC1, SLC26A7, LYPLA1, HEXIM1, SPEF2, GS1-304P7.1, RAD54B, SYT2, ITGB8, SMS, ERMN, AC004383.3, DYNC2LI1,
HOXB3, XG, EBAG9, SHTN1, ARGLU1, SOX17, ZNF320, SYBU, TAF1D, SIAH3, ALCAM, NPHP3, TLR5, AADAT, CLMN, SLC26A4, ZNF439, PRRG4, EHF, XPR1, CTD-2542C24.14, PLEKHG7, NFIB, HOMER2, SQLE,
CNTN3, SPRY3, CCNE2, PNISR, RBM39, ZNF799, BNIP3P16, GJB6, PRKAA2, RXFP1, TFCP2L1, SLC35B3, PLA2G4A, WDSUB1, RBM25, SS18L1, CDC42SE2, FAM234B, ZNF572, CCDC39, ZNF83, THEM4, GABRP, ALDH6A1, KCNMB2,
EPPIN-WFDC6, SOX7, SLF2, RPSAP72, ARSH, SMIM14, BNIP3P17, SLC16A6, ETFRF1, TMEM167B, MSX2, TXNDC16, HNRNPA2B1, AMD1, AC006116.13, RP11-517P14.7, AP1S3, BBS2, NUP62CL, GS1-304P7.2, DUT, UBE2N, HIBCH, YWHAE, DPY19L2,
RUNDC3B, CECR2, RPL7P39, PPM1B, FAM199X, ARL6IP5, ERI2, HNRNPH1, SERINC5, TMTC3, BARD1, EAF2, ARFIP1, PLEKHF2, KHDRBS3, RNF115, MFAP3L, TEX56P, THOC1, BNIP3L, PTS, TM9SF3, ILDR1, LUC7L3, COPS2,
FNBP4, PIKFYVE, BNIP3P39, RP11-213G2.3, USP14, AC004980.8, RNF144B, MARK1, ZNF833P, PITPNM3, SORBS2, ALKAL2, FSD1L, DCPH1, CYCSP34, PCDH7, FAM169A, ZNF436, RP11-51L5.3, PREPL, PRELID3B, MT-ATP8, ANAPC5, LLNLF-191C12.1, RAB2A,
GSAP, PLCH1, MTA3, RP3-461P17.6, RP11-597D13.7, ANK3, SPAG6, CTD-2331H12.5, TMCC1, LRRC34, RP11-313J2.1, PCMTD1, AC139103.1, ST8SIA5, KATNBL1, SFPQ, TMEM260, AC015922.7, PLCZ1, MBP, ATP6V1C2, CDK1, HMGB1, HS6ST3, SMYD2,
PABIR2, PAPSS1, SNRNP48, ZNF486, ZNF702P, POPDC3, MAP2K4P1, PPA1, PJVK, FCF1P3, HSP90AA1, NME9, TRA2A, MOGAT1, MIA2, OR9Q1, ZKSCAN1, ALG6, SUMO2P19, RUMY4, IGSF11, DCAF17, CTD-2623N2.3, UFL1, PAN3,
RP11-632K20.7, EXOC1, BNIP3P15, ZNF861P, MSTN, SLC22A16, FAM81A, BCKDHB, PLCB1, ZNF726, ZNF597, SLTM, ZMAT1, OFD1, OR1H1P, FRMD4B, CELSR1, NXPH1, LMAN1, SMC4, HMGB3, ZNF737, MDH1B, RP11-569A2.2, LYRM7
